Organism: Caenorhabditis elegans
Source: WormBase anatomy annotations

Genes expressed here (22):
- ceh-16 (Homeobox protein engrailed-like ceh-16): WBPaper00024903
- ceh-43 (Homeobox domain-containing protein;Homeobox protein ceh-43): WBPaper00004947
- cnd-1 (Neurogenic differentiation factor 1): WBPaper00004409; WBPaper00031983
- egl-18 (Putative transcription factor egl-18): WBPaper00004833
- elt-6 (Transcription factor elt-6): WBPaper00004833
- glp-1 (glp-1/Notch intracellular domain): WBPaper00001941
- hcp-3 (Histone H3-like centromeric protein hcp-3): uncertain, WBPaper00005281
- inx-3 (Innexin-3): WBPaper00005835
- mes-3 (Polycomb protein mes-3): WBPaper00005019
- mrg-1 (Mortality factor related protein 1): WBPaper00028985
- nhr-2 (Nuclear hormone receptor family member nhr-2): WBPaper00002779
- pes-1 (Forkhead box protein pes-1): WBPaper00001926
- plp-1 (Transcriptional activator plp-1): WBPaper00032400
- scc-1 (Sister chromatid cohesion protein 1): WBPaper00005937
- sdz-33 (F-box associated domain-containing protein sdz-33): WBPaper00024645
- sdz-36 (SKN-1 Dependent Zygotic transcript): WBPaper00024645
- sdz-4 (F-box domain-containing protein): WBPaper00024645
- sun-1 (Sun domain-containing protein 1): WBPaper00006526
- tbx-8 (T-box transcription factor tbx-8): WBPaper00006477
- tbx-9 (T-box transcription factor tbx-9): WBPaper00006477
- ten-1 (EGF-like domain-containing protein;Teneurin-1;Tox-GHH domain-containing protein): WBPaper00025239
- unc-40 (Netrin receptor unc-40): WBPaper00002571

Structure: ABplaa
embryonic cell
Identifier: WBbt:0006121
Parent terms: is a embryonic cell
